Gene list: Hs 578T
Species: Homo sapiens
Database: Enrichr library DepMap CRISPR GeneDependency CellLines 2023
Set type: genes whose CRISPR knockout reduces the fitness of a cancer cell line
Resource: https://depmap.org/

Genes (363):
ABHD11, ABHD17A, AGAP2, AGAP9, AHCYL1, AIFM1, AKR1B15, ALDOC, ANKRD11, ANKRD65, APEX2, AQP7, ARF1, ARF6, ARHGAP11A, ARMC5, ATMIN, ATP1B3, ATP5MG, AVPR1A, BAP1, BARD1, BAZ1B, BBLN, BET1,
BIRC6, BLTP2, BNIP2, BRAT1, BRCA1, BRD2, C19orf25, C1QBP, C9orf78, CA5A, CARM1, CCDC12, CCDC43, CCDC9, CD2BP2, CDC25B, CDC42SE1, CDK6, CENPP, CEP131, CHTF18, CHTF8, CIRSR, CMC1, CNIH4,
CNOT7, COA7, COG4, COQ2, COX11, COX6C, COXFA4, CPAMD8, CRYGD, CTDNEP1, CWC25, CXADR, DDX28, DEFB129, DHX30, DLST, DNLZ, DRAP1, DROSHA, DSCC1, DUXA, EARS2, EEF1A1, EEFSEC, EHMT2,
EIF1AY, EIF4H, ENO1, ENSA, EP300, EPOP, EXOC8, EXT1, EXTL3, FAAP100, FAAP24, FANCF, FANCI, FANCM, FBLIM1, FCGR1A, FERMT2, FKBP1A, FOSL1, FOXC2, FOXK1, FOXM1, GATAD2A, GCN1, GET4,
GGT1, GJA1, GJA3, GLRX3, GOLGA8R, GON4L, GOT2, GPI, GRAP, GTF3C6, H2AC25, H2AC7, H3-3B, HAPLN2, HDAC1, HECTD1, HEXIM1, HIGD2A, HNRNPA1, HNRNPA1L2, HRAS, HSD17B12, HSPB7, IGF2BP2, IGLON5,
INHBE, INTS14, INTS4, ISCA1, ITGAV, ITPK1, JAZF1, JUN, KCTD10, KDM5C, KDM8, KIF18B, KIF2C, KIFBP, KLF16, KRAS, KRT31, KRT33A, KRT8, KRTAP10-9, KRTAP21-1, LCE1F, LCE2C, LCE3A, LDLR,
LEMD2, LENG8, LGALS9, LIAS, LLPH, LMNA, LRP1, LRRC37A3, LRRC37B, LSM12, LST1, LTB4R, MANF, MAP3K11, MAPK1, MAPKAP1, MBNL1, MCMBP, MDM2, METTL17, MGAT1, MIB1, MICOS10, MIX23, MKRN1,
MRPL11, MRPL12, MRPL14, MRPL19, MRPL2, MRPL24, MRPL28, MRPL50, MRPS15, MRPS26, MRPS31, MRPS35, MTRF1L, MYBPHL, MZT2A, NABP2, NACA2, NAMPT, NASP, NCKAP1, NCOA4, NDE1, NDUFA2, NDUFA6, NDUFA8,
NDUFB1, NDUFV1, NFATC2IP, NFRKB, NME2, NOA1, NSMCE1, NSMCE2, NSUN4, NUP58, NUTM2A, OR4C46, OR4K1, OR51I2, OR7G2, ORC2, ORC3, OXSM, PARS2, PC, PDCD5, PDCL, PDCL3, PDGFRA, PDGFRB,
PDS5A, PEF1, PI4KB, PIK3R1, PLEKHM1, PNISR, PNKP, POLE3, POLE4, POT1, POTEH, PPARGC1B, PPFIA4, PPIH, PRAMEF18, PRKACA, PRPF39, PSTK, PTMS, PTTG1, PYM1, QRSL1, RAB35, RBM12, RBM33,
RBSN, RCC1L, RDM1, RELA, REV3L, RHPN1, RICTOR, RMI2, RNASEH2C, RNF168, RNF40, RPL13A, RPL15, RPL21, RPL23A, RPL35A, RPL36A, RPL6, RPL7L1, RPP25L, RPS10, RPS2, RPSA, RPUSD4, RRN3,
RRP36, RSAD1, RSRC2, SAP130, SCG5, SCNM1, SCYL1, SEPSECS, SETD5, SFR1, SLC25A28, SLC25A38, SLC35B2, SMG1, SMIM3, SNRNP48, SNRPD3, SOCS3, SPAG5, SPRR1B, SRRM2, STARD7, STN1, SUMO2, SWI5,
TADA1, TADA3, TAF13, TAF1D, TAF5L, TAF6L, TBC1D10C, TBC1D28, TCERG1, TEFM, TEN1, TIGD1, TIMM17A, TIPRL, TMEM165, TMSB10, TNPO1, TOR2A, TPRKB, TRERF1, TRIM61, TRIP12, TROAP, TSC22D2, TSFM,
TUFM, TXNRD1, TYW1B, UBALD1, UBC, UBE2S, UBE2V1, UBE2W, UBE4B, UBIAD1, UCHL5, UNC50, UQCC1, UQCR11, UQCRQ, USP17L13, USP18, VCL, VPS45, VTI1B, WAC, WARS2, WASHC2C, WDR36, WDR70,
WDR73, WDR83OS, XRCC2, XYLT2, YWHAZ, ZBTB39, ZBTB7A, ZC3H13, ZFX, ZNF143, ZNF217, ZNF468, ZNRD2
